# DNA/RNA hybrid binding

Organism: Bos taurus
Source: Gene Ontology annotations
Aspect: molecular function
Evidence codes: IDA direct assay; IEA electronic annotation

Binding to a RNA/DNA hybrid.

Genes annotated directly (3):
- POLR1A (RNA polymerase I subunit A): enables, IEA
- POLR2A (RNA polymerase II subunit A): enables, IDA PMID:26789250
- POLR2B (RNA polymerase II subunit B): enables, IDA PMID:26789250

Identifier: GO:0071667
Synonyms: RNA/DNA hybrid binding
Parent terms: is a nucleic acid binding
